Organism: Mus musculus
Source: Alliance of Genome Resources disease annotations
Evidence codes: IEA electronic annotation

Associated genes (40):
- Bax (BCL2-associated X protein): marker via orthology, IEA based on Bax (Rno)
- Bid (BH3 interacting domain death agonist): marker via orthology, IEA based on Bid (Rno)
- Casp3 (caspase 3): marker via orthology, IEA based on Casp3 (Rno)
- Casp8 (caspase 8): marker via orthology, IEA based on Casp8 (Rno)
- Casp9 (caspase 9): marker via orthology, IEA based on Casp9 (Rno)
- Cat (catalase): implicated via orthology, IEA based on Cat (Rno)
- Cd209a (CD209a antigen): marker via orthology, IEA based on CD209 (Hsa)
- Cd209b (CD209b antigen): marker via orthology, IEA based on CD209 (Hsa)
- Cd209c (CD209c antigen): marker via orthology, IEA based on CD209 (Hsa)
- Cd209d (CD209d antigen): marker via orthology, IEA based on CD209 (Hsa)
- Cd209e (CD209e antigen): marker via orthology, IEA based on CD209 (Hsa)
- Chi3l1 (chitinase 3 like 1): marker via orthology, IEA based on CHI3L1 (Hsa)
- Cxcl1 (C-X-C motif chemokine ligand 1): marker via orthology, IEA based on Cxcl1 (Rno)
- Dag1 (dystroglycan 1): implicated via orthology, IEA based on DAG1 (Hsa)
- Edn1 (endothelin 1): marker via orthology, IEA based on Edn1 (Rno)
- Epas1 (endothelial PAS domain protein 1): marker via orthology, IEA based on Epas1 (Rno)
- Flt1 (FMS-like tyrosine kinase 1): implicated via orthology, IEA based on FLT1 (Hsa)
- Gstm1 (glutathione S-transferase, mu 1): implicated via orthology, IEA based on GSTM1 (Hsa)
- Gstm2 (glutathione S-transferase, mu 2): implicated via orthology, IEA based on GSTM1 (Hsa)
- Gstm3 (glutathione S-transferase, mu 3): implicated via orthology, IEA based on GSTM1 (Hsa)
- Gstm6 (glutathione S-transferase, mu 6): implicated via orthology, IEA based on GSTM1 (Hsa)
- Gstp1 (glutathione S-transferase, pi 1): implicated via orthology, IEA based on GSTP1 (Hsa)
- Gstp2 (glutathione S-transferase, pi 2): implicated via orthology, IEA based on GSTP1 (Hsa)
- Gstp3 (glutathione S-transferase pi 3): implicated via orthology, IEA based on GSTP1 (Hsa)
- Gstt1 (glutathione S-transferase, theta 1): implicated via orthology, IEA based on GSTT1 (Hsa)
- Hif1a (hypoxia inducible factor 1, alpha subunit): marker via orthology, IEA based on Hif1a (Rno)
- Il1b (interleukin 1 beta): marker via orthology, IEA based on IL1B (Hsa)
- Il1rn (interleukin 1 receptor antagonist): implicated via orthology, IEA based on IL1RN (Hsa) | marker via orthology, IEA based on IL1RN (Hsa)
- Mbl2 (mannose-binding lectin (protein C) 2): implicated via orthology, IEA based on MBL2 (Hsa)
- Mif (macrophage migration inhibitory factor (glycosylation-inhibiting factor)): marker via orthology, IEA based on MIF (Hsa)
- Muc1 (mucin 1, transmembrane): marker via orthology, IEA based on MUC1 (Hsa)
- Nfkbia (nuclear factor of kappa light polypeptide gene enhancer in B cells inhibitor, alpha): implicated via orthology, IEA based on NFKBIA (Hsa)
- Scgb1a1 (secretoglobin, family 1A, member 1): marker via orthology, IEA based on SCGB1A1 (Hsa)
- Serpine1 (serine (or cysteine) peptidase inhibitor, clade E, member 1): marker via orthology, IEA based on SERPINE1 (Hsa)
- Sftpa1 (surfactant associated protein A1): implicated via orthology, IEA based on SFTPA1 (Hsa)
- Sftpb (surfactant associated protein B): implicated via orthology, IEA based on SFTPB (Hsa)
- Sftpd (surfactant associated protein D): implicated via orthology, IEA based on SFTPD (Hsa)
- Tnf (tumor necrosis factor): implicated via orthology, IEA based on TNF (Hsa)
- Trp53 (transformation related protein 53): marker via orthology, IEA based on Tp53 (Rno)
- Vdr (vitamin D (1,25-dihydroxyvitamin D3) receptor): implicated via orthology, IEA based on VDR (Hsa)

Disease: bronchopulmonary dysplasia
A lung disease that is characterized by underdeveloped lungs in newborns that can be easily irritated or inflamed after birth resulting in damage to the alveoli of the lungs and bronchi. Most newborns who develop BPD are born more than 10 weeks before their due dates, weigh less than 2 pounds at birth, and have breathing problems.
Identifier: DOID:11650
Synonyms: bronchopulmonary dysplasia of newborn; bronchopulmonary dysplasias; Chronic lung disease of prematurity; Neonatal chronic lung disease; neonatal chronic respiratory disease; perinatal bronchopulmonary dysplasia
Parent terms: is a Ventilator-Induced Lung Injury; is a Premature Infant Diseases
